Organism: Homo sapiens
Source: ChEA3, ReMap ChIP-seq library
Content: genes near the strongest ChIP-seq peaks of the factor, merged over experiments

Putative targets (1453):
CIRBP, MIDN, TRAJ32, TRAJ34, TRAJ33, TRAJ35, TRAJ31, TRAJ36, TRAJ30, CXXC5-AS1, TRAJ37, TRAJ29, TRAJ28, TRAJ27, TRAJ38, TRAJ39, ATP5F1D, TRAJ26, TRAJ25, TRAJ40, TRAJ24, TRAJ23, TRAJ41, TRAJ42, TRAJ43,
MIR4513, TRAJ44, TRAJ22, TRAJ45, TRAJ46, TRAJ47, CXXC5, TRAJ21, TRAJ20, TRAJ48, TRAJ19, TRAJ18, TRAJ49, CIRBP-AS1, TRAJ17, TRAJ50, CSK, TRAJ16, TRAJ14, CBARP, TRAJ13, TRAJ52, TRAJ12, TRAJ11, TRAJ10,
TNFRSF13C, TRAJ9, IL40, DENND3, TMC6, TRAJ53, TMC8, CCR6, MIR378I, TRAJ54, TRAJ7, TRAJ6, LINC01627, MKNK2, TRAJ5, FAM174C, TRAJ56, TRAJ57, TNIP1, TRAJ4, MIR6881, TRAJ3, BTG2-DT, BTG2, TRAJ2,
TCF7, TRAJ58, TRAJ1, FGR, MIR4505, TRAC, TRAJ59, LAPTM5, CENPM, AHDC1, LINC01353, MIR7850, TRAJ61, CDC42BPG, HIC1, MIR4420, TCEA2, BLK, CIITA, SOX18, EHD1, ARID3A, RPS6KB2-AS1, TNFRSF8, RPS6KB2,
CBFA2T3, MIR4750, PTPRCAP, CARNS1, PPP1CA, TCF3, MIR6813, LINC02332, SH3BP2, JSRP1, OAZ1, MIR212, SHISA8, FAM167A, MIR132, LMAN1L, TBC1D10C, FKBP2, MEF2D, RNU6-2, DUSP2, TMEM259, PTPN6, SRC, GCSAM,
CORO1B, CNN2, MIR192, RN7SL121P, MIR194-2, E2F2, ABCA7, RNU6-487P, IRF1, VEGFB, RARA-AS1, PEAK3, RARA, PRR7-AS1, ID3, RGS19, CD82, PPP1R14B, PRR7, RNU7-1, OPRL1, KISS1R, ATF5, C12orf57, RN7SL328P,
SLC34A1, FCER2, IL21R, DTX1, DNMT1, S1PR2, LINC01816, LINC01962, TRIM7, DNAJC4, TNFRSF13B, IL4I1, TRDV3, MIR6731, MIR4322, NUP62, NOTCH1, NLRC5, NALT1, MIR4674, TMSB4X, USP3, MIR623, DUSP22, MIR194-2HG,
RN7SL116P, RHBDF2, PLCB3, RNU6-1238P, MIR612, ARHGAP45, TRIM8, LINC02205, MIR7846, TNFRSF1B, PRKCD, TLCD1, RHOF, LINC01089, RFC2, LINGO3, SETD1B, MIR548H2, RAC2, GRIN3B, JUNB, IRF8, MIR6774, MIR5684, ITPKB-IT1,
TMEM131L, PIK3CD, CABP4, PIK3CD-AS1, TRPT1, TRIM41, NEK8, MIR4638, GPR152, NUDT22, SLC35E1, MIR567, PFN3, ZBTB7B, MIR200CHG, GRK6, BMF-AS1, TRAF1, R3HDM4, MIR200C, CCR7, EFNA2, ITGB2-AS1, SNORD4B, MIR4492,
LINC02090, SNORD42A, NEAT1, KCNN3, ITPKB-AS1, KLHL6-AS1, MIR141, WDR18, TRAF4, MRPL4, GADD45B, CCDC107, GRHPR, SNORD4A, LKAAEAR1, F12, MIR4285, SLC15A4, LSP1, CD79A, TUBB4B, SYNGR2, SIT1, LINC02255, SLC34A3,
MIR4751, AKT1S1, ASB2, CD27, CD27-AS1, TAPBPL, PNKP, ZFP36, FIBP, CCDC85B, MIR4530, ASTL, NEK6, SNORD42B, MYO1G, MIR4425, CSRNP1, MIR4687, LINC02288, CHIT1, THEMIS2, MIR4321, TBC1D17, SNORA9, ARHGEF1,
BATF, PRKCB, DBN1, IZUMO4, PLEKHG2, UAP1L1, OVCA2, SNHG15, POLR2E, CX3CL1, RAPGEF1, RPL23A, CTSW, RNF224, MATN1, LINC00528, IRF2BPL, SORL1, MOB3A, MIR4323, LENEP, AP3D1, MIR6822, STIM1, CETP,
DOT1L, ITGB2, SAPCD2, RN7SL649P, GPR137, ACTB, AMH, C20orf204, BID, CD72, SREBF1, MIR4298, SH2B3, ZC3H12D, RAB34, SH2B2, MAN1B1-DT, AKNA, MAN1B1, CIMIP2A, TMEM72-AS1, DDIT4-AS1, PLEKHO2, RNU6-777P, RASSF4,
PIK3AP1, CYSRT1, MIR6797, FLAD1, RGS14, DDIT4, MIR365A, MIR193B, DENND2D, MIR6821, MIR5196, PRDX2, GRK2, PIM3, TNFSF9, EFEMP2, TMEM134, RN7SL798P, PDE4A, MIR4736, ANXA6, KCNN4, KLHL6, SCARNA12, MDS2,
TFEB, MIR6738, SPIB, STPG3, BTBD2, MIR1181, MIR339, LINC01629, CLCF1, ARHGEF17, SOCS1, BMF, CARINH, MIR193BHG, STPG3-AS1, MIR6750, PCBP1-AS1, INAVA, TRDC, ST3GAL2, RMI2, GPR132, FOSL1, SH3BP1, TSPAN14,
ARID5A, RUNX3, CCL22, NELFB, PDXP, PHF19, MIR4258, MIR142, NINJ2, CXCR5, ILDR1, CIC, CDC37, RNF208, CKS1B, MZB1, SHC1, SLC35B2, ODF1, SNN, MT-TG, MT-ND3, MT-TR, MT-ND4L, SASH3,
MT-ND4, EHBP1L1, IGLC7, CD22, DEPP1, MT-CO3, IL10, MIR4647, PROB1, LINC01686, SMG9, COTL1, MT-ATP6, MT-TH, MT-TS2, CLIP2, MT-ATP8, MT-TL2, MT-TK, MT-ND5, KLHDC7B, LINC01775, IGLJ7, TRABD2A, RALGDS,
MT-CO2, ACKR3, MT-TD, MT-TS1, SLAMF7, CPLX3, PLXNB2, TMBIM1, CHI3L2, SLAMF1, CCDC69, TSPOAP1, GPX4, ARHGAP17, TOR4A, FAM89B, MT-CO1, MT-TY, RN7SL45P, CYB5R3, INPP5D, MT-TC, MT-TN, MT-TA, CIMAP1B,
MT-TW, RNU2-60P, PIK3R6, TMSB10, ZNF775, RBM38, SMAD7, FNDC11, RELT, AGRN, MT-ND2, TNNI2, SRMS, MT-TM, MT-TQ, MT-TI, ADA, ENTPD2, ZNRD2, ZNRD2-DT, FFAR1, PRM1, IGLJ6, PDLIM7, RFTN1,
BHLHE23, NEURL3, UPK2, LINC01749, TMEM268, MT-ND1, IFI30, MT-TL1, TYMP, RN7SL499P, MT-ND6, MT-TE, MT-CYB, MGAT3, PIF1, SELPLG, FERMT3, BCL9L, CLEC17A, NRARP, PIEZO1, ANKRD13D, RNASEH2A, IGLV4-69, PHB2,
CCM2, JADE2, HSP90AB1, EMG1, PSTPIP1, MATN1-AS1, LINC02574, PANDAR, ZFP36L1, CD48, RN7SL337P, TH2LCRR, MIR33B, RNU6-1149P, RNU6-230P, BCAS4, NDUFB7, TNP2, SUSD6, SSTR3, TRAPPC5, IGLJ5, CRACR2B, MIR6777, B4GALT1-AS1,
MT-TT, MIR3188, MYBPC2, MT-RNR2, HSD17B1, MT-TV, SLC23A1, CCDC88B, CDKN1A, MT-TP, TSPOAP1-AS1, LMNB2, PYGO2, RNU6-23P, B4GALT1, ISG15, BHLHE40-AS1, WNT10A, JUND, MIR7155, PRM3, PRM2, DUSP5, MALAT1, IRF4,
SLC37A1, RSPH1, TRIO, RN7SL385P, SGCA, PNPLA2, CRTC2, IL19, MIR23A, TVP23A, GASAL1, SAMD10, MIR27A, CD79B, DENND4B, LINC02132, DPM2, MIR24-2, HES4, LMAN2, NACC1, PTGIR, SEMA4A, SEMA7A, SCIMP,
PTPN1, ORAI2, MT-RNR1, BHLHE40, TRMT1, MT-TF, S1PR4, NBEAL2, ZNF512B, PROCA1, SCO2, TRDJ3, CFL1, PDCD4, RXFP4, UBC, MIR5188, FMNL1, SPATA24, FLT3LG, KCNK7, COASY, MED29, PRPF6, SLC48A1,
PIH1D1, ALDH16A1, PAF1, NCF2, IGLJ4, PTK6, PSD2-AS1, PDCD4-AS1, MIR4316, NPDC1, BFSP2-AS1, TRAF3, TMEM107, SSBP4, ATP5MGL, SNAI3-AS1, PRCD, MVD, GGA1, LINC01547, RNU6-993P, MIR3142HG, NFKBIE, MIR4724, PTP4A3,
SLX9, CCDC12, IL2RA, MIR6749, MTCL2, RN7SL22P, SNORD118, MIR6513, CD151, REPIN1, AIP, ERF, MIR6737, BAD, RGS16, PBXIP1, GM2A, TET3, NINJ1, RN7SL356P, PIP5KL1, MGAT1, RN7SL842P, LINC02541, DCST2,
DCST1, GPR146, NFAM1, MEF2B, RN7SL363P, AGFG1, PPAN, SNORD105, SNORD105B, P2RY11, PPAN-P2RY11, PPP1R9B, LSM4, RNU1-88P, VAMP2, GNGT2, SLC17A7, DCST1-AS1, BORCS6, MIR3621, GPR25, LGALS1, PLEKHJ1, PER1, ABI3,
SNORD96A, LINC01841, RCSD1, SNORA52, TCP10L2, LRRC26, RNU7-186P, NDOR1, TMEM203, ADAM15, IL4, NMT1, ADGRE5, MAPKAPK2, CARD19, IGLC3, PPM1N, PAG1, TPRN, RPS19, BCL2L10, RNU6-927P, PTMA, CLEC16A, PLA1A,
PNKD, U2AF2, MIR661, AAMP, CLEC4G, ERCC1, IL13, ICAM1, MIR3198-1, SF3A2, RPL13A, ANGPTL6, MLX, PRDX5, TRMT112, GLRX, MIR4673, NOL4L, TUBB4A, SNORD95, CYBA, PIDD1, CCDC167, SEMA4C, EEIG1,
RPLP2, TNFRSF18, PIK3R5, IGLJ3, SOCS3, RNU6-563P, RNU6-1224P, DOK3, SLC7A6, MUS81, UCKL1, GNG8, MIR6789, TRDJ2, RN7SKP239, MCEMP1, FCHO1, STAC2, RHOG, TMEM210, ATN1, ARHGAP26-IT1, RPS6KA4, FFAR3, EFNA4,
NOL4L-DT, IER2, STX10, CD86, ORMDL3, CA9, ACP5, EEF1G, RNU6-638P, MIR4632, MIR6729, SNAI3, HSH2D, SNORD32A, LINC02520, ADPRH, NAGLU, XBP1, AHNAK, DGUOK-AS1, ST6GALNAC4, MYO9B, PTPRJ-AS1, ZNF627, SNORD33,
LY9, ELOF1, RTN2, LINC01366, CD37, HAUS8, SNORD34, RNU6-497P, HERPUD1, SNORD35A, LTBP3, PRRT2, EFNA3, MIR6747, TNFRSF4, CRIP1, ITGB3, MIR4462, ZNF48, RN7SL688P, DPP7, PILRA, GRAMD4, MIR5092, MAPK11,
VOPP1, MGAT3-AS1, DEXI, SPN, VASP, LINC02498, INPP4A, ZMIZ1, UBASH3A, LINC02280, SMCO4, CD74, CD52, KCNK4, ESRRA, TNFAIP3, TRDJ4, TUT1, ACY3, FBXL18, UBXN11, MIR1227, EIF3G, FOSB, LINC02455,
PLEC, NCOR2, TNF, HELZ2, FCSK, GFY, IGLC2, BCL3, MIR1244-1, PTH2, VAV1, CREB3L4, POU3F1, UCKL1-AS1, SERPINB9P1, GRIN1, CATSPERZ, TEDC1, ZMIZ1-AS1, PAGR1, RNU7-96P, LTA, LINC01348, MED26, GSDMB,
TLR10, FUT7, C10orf105, ST6GALNAC6, EGFL7, TBX10, MTA2, ZNF710-AS1, INAFM1, UBALD2, PPP1R16B, SH2D3A, ARHGEF39, PLD1, NOL12, MIDEAS, FAM53B-AS1, SLC2A1-DT, SLC39A1, CDT1, RPS11, MIR4645, SLC2A1, VAMP1, ALDOA,
TSSC4, TBL3, IGLJ2, TRIM14, FBXL14, RNU4ATAC15P, IQCN, SH3KBP1, CCDC197, CYP2W1, PTP4A2, PREX1, SSNA1, CD80, ANAPC2, MAZ, SUPT4H1, MIR33A, PALD1, MIR3142, MIR6752, POLD4, CCDC102A, TTYH3, GPR55,
RN7SL28P, PIK3R2, MIR4648, PYCR1, CSHL1, GH1, RNU6-710P, ANKRD39, MILIP, RN7SL156P, SYCE3, MAFG, SNORA1B, ANKRD23, NR4A1, GIPR, MAP3K11, MIR6088, C11orf68, TWF2, SNORD35B, SLC17A9, PCNX3, TLR9, LMNA,
TMEM151B, DRAP1, C1QTNF6, CCDC106, QPRT, FURIN, ZHX2, PSAP, RNU6-645P, CFLAR, RAB8A, GPBAR1, CCL17, NUDT8, CD81-AS1, RNF151, CD70, LINC00847, RN7SL466P, ABCA2, MIR6883, LRRC3C, MIR6727, DPH1, LINC02298,
SEPTIN1, ACAP3, LINC00677, PUSL1, RN7SL541P, SNORA78, HEIH, EML2, EIF1, SNHG9, MEX3A, MIR4526, RPS2, ATP6V1E2, MYH9, LYL1, LINC01451, MYL11, SLCO5A1, PMVK, TNFAIP2, RACK1, HCN2, MIR642A, SAMD1,
EML2-AS1, NANOS3, RHOQ, DCAKD, RHOV, RPL19, MIR8085, MIR619, MIR4710, NCOA3, HMOX1, IFNAR2, PCBP1, MYADML2, LTB, LRRC32, NOXO1, TBC1D10B, GFER, TMPRSS3, ARHGAP22, ANKRD13B, ZCWPW1, RN7SL836P, LINC02908,
MIR6787, MEPCE, DNAJB12, ADGRG5, MIR422A, MVP, MPV17L2, SNORA64, VEGFA, SLC25A19, DDX41, RAB11FIP1, C5AR1, WDR90, RN7SL236P, MRPL20, DNASE1L3, LCP2, GIT1, FCHSD2, FSCN1, LINC02265, SLCO4A1, TMEM234, KDM6B,
PTOV1-AS2, CD44, SNORA10, EIF3I, IGLC1, RNU6-236P, RNA5SP429, RAPGEF3, MIR330, PAX5, VPS18, WNT1, WDFY4, FCRLB, NCLN, WRAP73, RN7SL657P, LRRC25, ACSF3, MIR6882, C19orf67, SIRT7, LINC01970, PIM2, TP73,
SDC4, SLC6A6, NDUFV1, NDUFV1-DT, PPFIBP2, PPP4C, ANKRD65, C1orf35, BAZ2A, PEX26, RHOH, RN7SL632P, PSMC3IP, LFNG, TPCN1, ITGB7, DRC10, TYK2, SH3GL1, PPM1M, DUSP7, ZNF335, SMG6-IT1, CHMP2A, LINC01585,
RNU6-940P, NOXA1, EXD3, MAP3K14, GSTP1, LNPEP, GPR183, TBX21, EXOC3L4, PPP1R35, POLR2L, ULK3, IL17C, TAS1R3, MRPL55, PLEK, CRIP2, POLD1, CD83, INPP5A, MIR150, MBP, RAB35, UBE2M, ROM1,
RAD23A, CD81, PCYT2, NAPSA, MZF1-AS1, KLF10, A4GALT, CACNB1, RASSF2, TSPAN4, MCAT, IRF5, PLA2G15, LRRK1, IGLJ1, SERTAD1, CCNL2, CRK, HES1, ZBTB17, IFI6, LGALS2, MIR4506, SYS1, CYTH4,
CDKN2D, GSK3A, TSPO, INTS11, CPTP, SLC16A3, MIR6515, IRF2BP2, CERS4, TSPAN33, WNT10B, SIAH2-AS1, CAMK1D, RENBP, LINC00996, DUSP10, RNU6-390P, MIR6807, APRT, IL10RA, NOP14-AS1, CALR, LINC01554, SLC75A1, CXCR4,
EML3, SYS1-DBNDD2, MIR6808, NDUFB10, FFAR2, ERAP2, TRDJ1, GNA15, RNA5SP158, TAGLN2, SEPTIN6, NAA10, ARHGAP4, ARID1B, CLN3, NFIC, SLC25A22, KHDC4, APOBR, PHOSPHO1, ITGAL, SH2D4B, SYT8, ACTG1, CD19,
HCST, SMAD3, TMEM278, NFKBID, RECQL5, NKX6-3, PMAIP1, SAP30BP, ADAM19, TMEM88, CHAF1A, MIR4265, MIF4GD, HEXIM1, SLC45A3, SLC6A16, DOK1, TYROBP, SUSD3, SIAH2, NEUROD2, NPB, MAD2L2, MAPKBP1, DRAXIN,
MIR548O, MAPK12, HCFC1-AS1, LST1, CHD4, KRI1, FLOT2, MIR6075, ANKRD33B, RNU6-393P, COX19, ISYNA1, MIR3620, ARMC7, EGOT, LINC00385, TRIM28, ADORA2A, GPR18, DCDC2B, PANO1, CALHM3, ITPKB, NOTUM, PDGFB,
TNFRSF14-AS1, TNFRSF14, FAM167B, NCAPH2, DVL1, SQSTM1, SCARB1, LYN, RN7SL525P, DIPK1A, FSCN2, MGAT4B, FGD2, LINC00656, CLCN7, NHERF1, MIR4466, MIR3615, PLEKHH3, TRDD3, CNR2, AFAP1L2, MIR3925, ZNF581, VPS37B,
RNU6-1274P, RN7SL619P, PHF23, RNU7-38P, PTTG1, LMF2, MAL, SSH1, MIR4690, QPCTL, UBE2G1, AUP1, SYNGR3, ENDOU, RPL3L, SNRPD2, KLF16, LINC01484, LINC00844, CCDC9, SLC33A2, SLU7, HCFC1, TUBA8, ZNF580,
FBXL19, SIPA1, GABARAP, PLCG2, KIF21B, HTRA2, RPS16, CMKLR1, FBXL19-AS1, TMEM161A, TMEM187, ZNF771, AP1G2, RETN, RABEP2, LINC01260, MIR126, SLC25A29, GADD45GIP1, MAPK13, MIR4659A, RN7SL513P, SUPT5H, IL2RB, AURKAIP1,
PIK3C2B, PEBP4, ADD1, MAPKAPK3, CYB5D1, RPL35, RNU7-11P, PGS1, ARPC5L, RNU6-970P, MIR7847, CISH, SCYL1, RN7SL211P, EMID1, PERM1, C5orf15, ATG101, UQCC2, ECE1, TEDDM1, CD63, LY75-CD302, PRR19, LY75,
IL27, CDC42EP1, MIR1199, ITPK1-AS1, POLRMT, RHOT2, IQCC, RHOBTB2, TBKBP1, CCR9, TK2, DAO, CKLF, RNU6-1262P, CKLF-CMTM1, PSD, RNU6-522P, ABHD16B, RN7SKP193, CTDSP1, LINC01276, EGR3, IFNGR2, IGLL5, FRMD8,
ADAP1, VSIR, GNG7, FBXL15, MIR345, DVL2, RECQL4, CDH1, TRPV2, LRRC14, RFT1, DQX1, KCP, LINC00384, MIR34AHG, PPP1R37, LINC00322, LINC00877, PRCC, MIR4749, MARCKSL1, MISP3, LINC00272, AURKB, TMEM37,
ESRP2, LCK, TPD52L2, ATP6V1G1, MIR486-1, KLF13, OPA3, GPR4, FGF22, MIR4708, GBGT1, GEMIN7-AS1, EZR-AS1, NDUFS8, LINC01160, CHD9, CNTNAP1, AP1M2, PES1, ZBTB7A, MIR4487, PTMS, DDN-AS1, CYP11A1, RGSL1,
ABALON, MIR5571, WASF2, ZBTB45, MARK4, MIR1237, GEMIN7, TCN2, PRX, KMT2B, GDI2, SYNE3, GLRX5, CSNK1D, RN7SL692P, PTAFR, FARSA, PRMT2IP, PFKL, MPEG1, RNU6-752P, SCARNA13, MIR3174, ATP2A3, DHRS13,
MLF2, FSTL3, GDPGP1, DAZAP1, TEX44, MXRA8, LINC02245, WDR38, RN7SL774P, B4GALT5, MIR7113, GRK3, LINC01252, TMEM273, RNA5SP97, UCP2, IKBKE-AS1, SPRED2, LOXL3, CAMK2G, EZR, P2RX5-TAX1BP3, MIR6810, ENTPD8, GGA3,
CIB1, PAFAH1B3, MIR3202-1

Transcription factor: EBF1 (EBF transcription factor 1)
